# LINC02573

Organism: Homo sapiens
Source: Enrichr library lncHUB lncRNA Co-Expression
Set type: genes whose expression correlates most with the named gene across public RNA-seq samples
Resource: https://amp.pharm.mssm.edu/lnchub/

Genes (100):
MACROH2A1, DOCK2, ZNF70, OR52N1, CDK6, TEC, NPIPB9, SLC12A6, OR2L5, COL24A1, GFI1B, OR52B6, FAM186B, EBLN2, MED12L, ETV6, PLCB2, OR52H1, CD84, CERKL, OGT, OR2L2, LINGO3, LRRC70, TNRC6B,
GPR174, NFE2, LRRC37B, CIITA, NKTR, CELF2, FAM117A, HPGDS, TESPA1, OR2L3, TRIM58, SPN, FLI1, C20orf203, INPP5D, GRIFIN, TMC8, NPIPB8, RASGRP2, HSF5, GAPT, ZNF852, OR52N5, SEPTIN6, C11orf21,
NUTM2G, DNAH1, RGS18, CCDC62, BIN2, RNF125, CD244, OR2AK2, DYTN, NLRC3, TEX52, S100PBP, OR13D1, CCDC200, LRRC37A, KMT2A, HTR1F, RAB37, PRAM1, CSF3R, OR2W3, NCKAP1L, HSH2D, SPDYE9, HEMGN,
SEC31B, CHST12, CARD8, MPL, CD34, GAB3, OR2G2, KMT2D, ATP6V0A2, LYL1, SPDYE8, TSSK4, OR56B1, S100Z, TSPAN32, SPDYE17, DOK3, ATG16L2, GCSAML, ITGA4, NPIPB6, CNTRL, PARVG, OR2L8, MPHOSPH9
